microRNA: dme-miR-2b
Species: Drosophila melanogaster
Database: miRecords validated targets

Validated targets (3):
- grim (grim): PMID 15989958, 15723116
- rpr (reaper): PMID 15989958
- skl (sickle): PMID 15989958, 15723116
